Organism: Homo sapiens
Source: TransmiR v3, ChIP-seq

Level 1: binding at a predicted promoter (2):
hsa-mir-8089, hsa-mir-12136

Transcription factor: DONSON (DNA replication fork stabilization factor DONSON)
